Relations of Homo sapiens TTC16 in MSigDB transcription factor motif sets, through Pathway Commons

TTC16 has its expression controlled by MIF; MYB; RFX1; SP1; SREBF1; ZIC1.